abnormal pancreatic islet size
Mus musculus (genes given as human orthologs), Harmonizome dataset MPO Gene-Phenotype Associations

anomaly in the size of the clusters of hormone-producing cells that are scattered throughout the pancreas (Mammalian Phenotype Ontology, MP_0009170)

Link: http://www.informatics.jax.org/searches/Phat.cgi?id=MP:0009170
Set type: phenotype
Association: gene-phenotype associations from phenotyping studies of knockout mice
Measurement: association by various assays depending on phenotype

Genes (76):
- INSL5 (insulin like 5)
- GCK (glucokinase)
- RASGRF1 (Ras protein specific guanine nucleotide releasing factor 1)
- EIF2AK3 (eukaryotic translation initiation factor 2 alpha kinase 3)
- HMGA1 (high mobility group AT-hook 1)
- GCGR (glucagon receptor)
- TUB (TUB bipartite transcription factor)
- CTF1 (cardiotrophin 1)
- SOCS7 (suppressor of cytokine signaling 7)
- GDF11 (growth differentiation factor 11)
- TLR2 (toll like receptor 2)
- KL (klotho)
- MYD88 (MYD88 innate immune signal transduction adaptor)
- CCDC80 (coiled-coil domain containing 80)
- BRD2 (bromodomain containing 2)
- NCOA5 (nuclear receptor coactivator 5)
- CLOCK (clock circadian regulator)
- MPG (N-methylpurine DNA glycosylase)
- CDK4 (cyclin dependent kinase 4)
- EHD4 (EH domain containing 4)
- PDX1 (pancreatic and duodenal homeobox 1)
- RPS6KB1 (ribosomal protein S6 kinase B1)
- INSM1 (INSM transcriptional repressor 1)
- PAX2 (paired box 2)
- CES1 (carboxylesterase 1)
- LEPR (leptin receptor)
- ATXN2 (ataxin 2)
- AKT2 (AKT serine/threonine kinase 2)
- CPE (carboxypeptidase E)
- PRKCI (protein kinase C iota)
- MGMT (O-6-methylguanine-DNA methyltransferase)
- DACH1 (dachshund family transcription factor 1)
- THBS1 (thrombospondin 1)
- SLC2A4 (solute carrier family 2 member 4)
- FSTL3 (follistatin like 3)
- FFAR4 (free fatty acid receptor 4)
- OPRM1 (opioid receptor mu 1)
- PRLR (prolactin receptor)
- RBM4B (RNA binding motif protein 4B)
- MNX1 (motor neuron and pancreas homeobox 1)
- MEN1 (menin 1)
- TNK1 (tyrosine kinase non receptor 1)
- ANXA7 (annexin A7)
- SH2B1 (SH2B adaptor protein 1)
- COL1A1 (collagen type I alpha 1 chain)
- ALX3 (ALX homeobox 3)
- ALMS1 (ALMS1 centrosome and basal body associated protein)
- GLIS3 (GLIS family zinc finger 3)
- HIPK3 (homeodomain interacting protein kinase 3)
- IRS2 (insulin receptor substrate 2)
- PGR (progesterone receptor)
- LIPE (lipase E, hormone sensitive type)
- SOX9 (SRY-box transcription factor 9)
- RBM4 (RNA binding motif protein 4)
- E2F1 (E2F transcription factor 1)
- PDPK1 (3-phosphoinositide dependent protein kinase 1)
- AGPAT2 (1-acylglycerol-3-phosphate O-acyltransferase 2)
- KMT2B (lysine methyltransferase 2B)
- GHR (growth hormone receptor)
- ESR2 (estrogen receptor 2)
- INVS (inversin)
- HHIP (hedgehog interacting protein)
- TOP3B (DNA topoisomerase III beta)
- BGLAP (bone gamma-carboxyglutamate protein)
- PPARG (peroxisome proliferator activated receptor gamma)
- THRA (thyroid hormone receptor alpha)
- LEP (leptin)
- BAD (BCL2 associated agonist of cell death)
- RAPGEF3 (Rap guanine nucleotide exchange factor 3)
- NKX2-2 (NK2 homeobox 2)
- RIMS2 (regulating synaptic membrane exocytosis 2)
- PIK3CB (phosphatidylinositol-4,5-bisphosphate 3-kinase catalytic subunit beta)
- INS (insulin)
- SCG5 (secretogranin V)
- AQP7 (aquaporin 7)
- NKX6-1 (NK6 homeobox 1)
